chemokine (C-C motif) ligand 2 binding
Rattus norvegicus, Gene Ontology annotations

Binding to chemokine (C-C motif) ligand 2.

Identifier: GO:0035715
Synonyms: CCL2 binding
Parent terms: is a C-C chemokine binding
Aspect: molecular function
Evidence codes: ISO sequence orthology

Genes annotated directly (1):
- Ccr2 (C-C motif chemokine receptor 2): enables, ISO
